Elsevier Pathway Collection
Organism: Homo sapiens
Source: Enrichr
Each entry lists genes taking part in a curated pathway.

Proteins Involved in Tangier Disease: ABCA3, ABCA12, ABCA1, ABCA4, APOA1, APOE, LDLR, CFTR
Proteins Involved in Thyroid Hormone Resistance: SLC16A2, NCOA1, AIRE, THRB, THRA, GNAS, NKX2-1, TSHR
Proteins with Altered Expression in Acne Vulgaris: IL1A, MC1R, CAT, IGF1, SRD5A1, GH1
Proteins with Altered Expression in Androgenetic Alopecia: TGFB1, PCNA, SRD5A2, SOX9, SRD5A1, DKK1, PTGS2
Proteins with Altered Expression in Cystic Fibrosis: TLR2, IL6, ARG1, IL13, IFNB1, TGFA, TLR5, NFE2L2
Proteins with Altered Expression in Erectile Dysfunction: TGFB1, EDN1, NOS3, ARG2, PDGFB, SOD2
Proteins with Altered Expression in Glomerulonephritis: TGFB1, ADIPOQ, IL1B, IL6, TNF, PLG, AGT, KNG1
Proteins with Altered Expression in Ichthyosis: TGM1, FLG, ABCA12, KLK5, ALOX12B, CTSD, ALOXE3, KLK7
Proteins with Altered Expression in Muscular Dystrophy, Facioscapulohumeral: DUX4L1, FRG1, CDKN1A, FRG2, CRYM
Proteins with Altered Expression in Osteoporosis: PTH, CTSK, TNFSF11, TNF, TNFRSF11B
Proteins with Altered Expression in Parkinson's Disease: IL1B, IL6, TNF, PTGS2, OGDH
Proteins with Altered Expression in Pyelonephritis: TGFB1, CXCL8, IL1B, IL6, TNF
Proteins with Altered Expression in Vitiligo: CXCL8, IL6, BCL2, ICAM1, IL2
Syndromic Forms in Hirschsprung Disease: RET, EDNRB, ZEB2, EDN3, KIFBP, SOX10, PHOX2B, L1CAM
T-Cells Passage through the Blood-Brain Barrier: ITGB1, ITGA4, MADCAM1, VCAM1, ICAM1
Hypocretin Elevation and Monoamine Oxidase Decrease/Inhibition: MAOA, GNAQ, HCRTR1, HCRT, PLCB1, ITPR1, HCRTR2
Timothy Syndrome: CACNB2, TH, CAMK2A, CACNA2D1, CACNA1C, CAMK4, AKAP5, CAMKK2
Trophoblast Damage in Infertility (Hypothesis): C5, C6, C7, C9, ANXA5, APOH, C8A, C3
Ganglioside-Type Glycosphingolipid Biosynthesis: ST6GALNAC3, SLC33A1, ST8SIA1, ST8SIA5, ST6GALNAC4, ST6GALNAC5, ST6GALNAC6
Metabolism of Estrogens and Androgens: CYP2C9, CYP2D6, CYP1A1, CYP1B1, CYP19A1
Metabolism of Glycerophospholipids and Ether Lipids: MBOAT7, GPAT3, LCLAT1, ENPP6, AGPAT3
Omega-3-Fatty Acid Metabolism: ELOVL1, ELOVL2, ELOVL5, TECR, HSD17B12, FADS2, FADS1
Selencompound Biosynthesis: KYAT1, (5-L-glutamyl)-peptide, KYAT3, PSTK, SEPSECS, TRU-TCA1-1, PAPSS2, PEPTIDE
Ubiquinoine Biosynthesis in Humans: COQ5, COQ3, COQ2, ETFDH, COQ7, COQ6
Ubiquinoine Biosynthesis in Rats: COQ5, COQ3, COQ2, ETFDH, COQ7, COQ6
Cocaine Induced Hepatotoxicity: CASP9, APAF1, PARP1, CASP3, CYCS, NOS2
Direct DNA Repair Supression in Cancer: ALKBH3, MECP2, MIR181D, MGMT, MBD1, ALKBH2, MBD2, DNMT1
Genes with Mutations in Cancer Metabolic Reprogramming (Krebs Cycle): IDH1, FH, IDH2, SDHAF2, SDHD, SDHB, SDHC, SDHA
Mitochondrial Damage Induced by Hypoxia: PARP1, NOS1, NOS2, HIF1A, SLC8A1, SLC9A1, SOD2
Oxidative Stress Protection via AHR-NFE2L2-NQO1 Signaling in Keratinocytes: NQO1, KEAP1, ARNT, CYP1A1, AHR, NFE2L2
ROS in Neutrophil Mediated Cell Damage: OGG1, MPO, RAC2, NOS2, VAV1, SOD1, JAK2
Valdecoxib Induced Ischemic Disease: GSK3B, PTGER4, GNAS, AGTR1, AGT, PTGS2
ALK -> STAT Signaling: MDK, STAT1, STAT3, PTN, JAK3, ALK
AngiopoietinR -> STAT Signaling: ANGPT4, LCK, ANGPT2, ANGPT1, STAT3, TEK, STAT5A, ANGPTL1
ARRB1/ARRB2 and GPCRs Internalization: NSF, NOS3, ARRB1, GRK5, ARRB2
ARRB2 and Frizzled Receptors Endocytosis: GSK3B, CSNK1A1, DVL2, LRP6, AXIN1, LRP5, ARRB2
Aryl Hydrocarbon Receptor/Arachidonic Acid Metabolites Signaling: ALOX5, ALOX15, CYP1A1, AHR, PTGS2, PTGDS
CD19 -> NF-kB Signaling: LYN, NFKBIA, CR2, PDPK1, CD81, CD19, AKT1, VAV1
CD2 -> STAT Signaling: STAT5B, CD2, ZAP70, LCK, STAT1, STAT3, JAK3, STAT5A
CSF2 -> STAT Signaling: CSF1R, SRC, STAT1, CSF1, STAT3, TYK2, JAK2
